Organism: Homo sapiens
Source: Harmonizome dataset HMDB Metabolites of Enzymes
Set type: metabolite
Association: protein-metabolite associations by manual literature curation
Measurement: association by literature curation

Genes (34):
- APOB (apolipoprotein B)
- LIPC (lipase C, hepatic type)
- CPT1B (carnitine palmitoyltransferase 1B)
- LIPF (lipase F, gastric type)
- CPT2 (carnitine palmitoyltransferase 2)
- PNLIPRP2 (pancreatic lipase related protein 2 (gene/pseudogene))
- LIPE (lipase E, hormone sensitive type)
- MGLL (monoglyceride lipase)
- PNPLA4 (patatin like domain 4, phospholipase and triacylglycerol lipase)
- DGAT2 (diacylglycerol O-acyltransferase 2)
- APOA1 (apolipoprotein A1)
- APOC3 (apolipoprotein C3)
- CPT1A (carnitine palmitoyltransferase 1A)
- PNPLA3 (patatin like domain 3, 1-acylglycerol-3-phosphate O-acyltransferase)
- MOGAT1 (monoacylglycerol O-acyltransferase 1)
- APOA5 (apolipoprotein A5)
- DGAT1 (diacylglycerol O-acyltransferase 1)
- APOE (apolipoprotein E)
- LPL (lipoprotein lipase)
- MTTP (microsomal triglyceride transfer protein)
- CES1 (carboxylesterase 1)
- CD36 (CD36 molecule (CD36 blood group))
- PLB1 (phospholipase B1)
- MOGAT3 (monoacylglycerol O-acyltransferase 3)
- LIPA (lipase A, lysosomal acid type)
- PNLIP (pancreatic lipase)
- LIPG (lipase G, endothelial type)
- CEL (carboxyl ester lipase)
- APOA4 (apolipoprotein A4)
- SLC27A1 (solute carrier family 27 member 1)
- MOGAT2 (monoacylglycerol O-acyltransferase 2)
- PNLIPRP1 (pancreatic lipase related protein 1)
- CETP (cholesteryl ester transfer protein)
- P4HB (prolyl 4-hydroxylase subunit beta)

Gene set: TG(20:1(11Z)/20:0/20:2n6)
Link: http://www.hmdb.ca/metabolites/HMDB50382
